Relations of Homo sapiens NFYC-AS1 in curated interaction databases, through Pathway Commons

NFYC-AS1 interacts with DDX39A (BioGRID) [PMID 32393512]; NXF1 (BioGRID) [PMID 22658674].